muscle tissue development
Danio rerio, Gene Ontology annotations

The progression of muscle tissue over time, from its initial formation to its mature state. Muscle tissue is a contractile tissue made up of actin and myosin fibers.

Identifier: GO:0060537
Parent terms: is a tissue development; is a animal gross anatomical part developmental process
Child terms with annotated genes: striated muscle tissue development (168); smooth muscle tissue development (3)
Aspect: biological process
Evidence codes: IMP mutant phenotype

Genes annotated directly (2):
- mybpc2b (myosin binding protein Cb): acts upstream of or within, IMP PMID:27022191
- selenon (selenoprotein N): involved in, IMP PMID:17123513

Further genes annotated to more specific terms (169):
actn2b, adprhl1, adss1, alpk2, alpk3b, ambra1a, ambra1b, aplnra, aplnrb, artnb, b4galt7, bag3, cav1, ccdc78, cdkn1a, cemip2, chrm3a, chrna1, cmlc1, col15a1a, col6a1, cryabb, ctcf, cyp26a1, desma,
disp1, dmd, dnajb6b, dok7b, dpf3, fer1l6, fermt2, fgf8a, fgfr1a, fhl1a, fhod3a, fhod3b, foxo1a, fut8a, fxr1, gdf6a, gfpt1, gja3, gjd6, gmppb, golga2, hand2, hdac1, hey2, hmcn1,
hmgcra, hs3st1l1, icam3, inpp5ka, inpp5kb, isl1a, itga6a, itga7, kif5ba, kif5bb, klf1, klf2a, klhl40a, klhl40b, klhl41a, klhl41b, lamc1, ldb3a, lmod3, lrrc39, mef2ca, mef2cb, msc, mstnb, mtm1,
mtmr12, mybpc1, mybpc3, myf6, myh7, myl1, mylk3, mylk5, mylka, mylpfa, mylpfb, myo18aa, myo9ab, myocd, myod1, myom3, myorg, myot, myoz1b, ndrg4, nexn, nfixa, ngly1, ninj1, nkx2-5,
nphs1, nppa, nppb, npr1a, npr2, npr3, nr2f1a, nr2f2, nrap, obscna, ogg1, opa1, pals1a, pax3b, pbx2, pgm5, plecb, popdc1, ppargc1a, pxna, pygmb, qkia, rbfox1l, rbfox2, rbm24a,
rbm24b, ripor2, rnf2, ryr1a, ryr3, scube3, scxa, scxb, septin15, sgcd, sgcg, shha, si:ch211-117c19.1, si:ch211-246m6.4, sil1, six1a, six1b, six9, smad4a, smarcd3b, smo, smpx, smyd1a, smyd2a, spast,
spry4, stac3, synpo2la, synpo2lb, tango2, tardbpa, tars2, tbx1, tbx20, tbx5a, tcap, tcf21, tln1, ttn.1, unc45b, vcp, washc5, zeb1a, zgc:112052
